GATA3
Mus musculus, Enrichr library JASPAR PWM Mouse 2025

Set type: genes with a predicted binding motif of a transcription factor near the promoter
Resource: https://jaspar.elixir.no/

Genes (2459):
2510039O18Rik, A1bg, A1cf, A2m, Aacs, Aadacl4, Aard, Abca12, Abcb4, Abcb5, Abcc6, Abcg2, Abcg5, Abhd1, Abhd14b, Abi3bp, Abitram, Ablim2, Acad10, Acad11, Acbd6, Acmsd, Acod1, Acot1, Acot4,
Acot9, Acp2, Acp5, Acrv1, Acsbg1, Acsl5, Acsl6, Acsm3, Acss2, Actc1, Actn2, Actn3, Actr5, Actrt1, Adam20, Adam29, Adam7, Adamdec1, Adamts14, Adamts4, Adamts5, Adamts6, Adamts8, Adamtsl2, Adat3,
Adcy8, Adcyap1r1, Adgra2, Adgrb3, Adgrf4, ADH1B, Adhfe1, Adpgk, Adra1a, Adrb3, Aebp1, Afm, Agbl4, Agl, Agmat, Agtr1a, Agtr2, Agxt2, Ahcy, Ahcyl2, Ahdc1, Aicda, Aifm2, Aifm3, Aipl1,
Akap11, Akap14, Akap8l, Akr1b10, Alas2, Aldh18a1, Aldh1a1, Aldh6a1, Aldob, Aldoc, Alg1, Alg10, Alg13, Alg3, Alg9, Alkbh1, Alkbh4, Alox5ap, Alpk3, ALPP, Alyref, Ambn, Amer2, Amotl2, Ampd1,
Ampd2, Ang, Angpt2, Angptl1, Angptl7, Ankdd1a, Ankfy1, Ankrd1, Ankrd44, Anks6, Ankub1, Ano8, Antxrl, Anxa13, Aoc1, Dao, Ap2a1, Ap2m1, Ap3s1, Apba2, Apmap, Apoa2, Apoc1, Apol7a, Arb2a, Arfgef1,
Arfgef2, Arhgap11a, Arhgap18, Arhgap20, Arhgap10, Arhgap23, Arhgap25, Arhgap29, Arhgap32, Arhgap36, Arhgap9, Arhgdib, Arhgef7, Arid3b, Arl14, Arl2bp, Arl6, Arl5c, Armc10, Arpp21, Arr3, Arrdc5, Asb12, Asb17, Asb4,
Ash2l, Asic1, Aspdh, Aspn, Asprv1, Atad1, Atad5, Atat1, Atf3, Atf7ip, Atg4a, Atg4b, Atg4c, Atm, Atosa, Atp12a, Atp4a, ATP5MGL, Atp6ap1, Atp6v1b2, Atp6v1g2, Atp6v1g3, Aven, Azgp1, B3gnt6,
Baat, Bag6, Baiap2l1, Bcam, Bckdha, Bcl10, Bcl11a, Bcl11b, Bcl2a1a, Bcl2l13, Bcl2l15, Bco2, Bdkrb2, Bglap, Bgn, Bhlha9, Bicral, Blnk, Bmp3, Bmp5, Bms1, Bnipl, Borcs6, Bpgm, Bpifa1,
Bpifb6, Brcc3, Brd3, Brinp3, Brip1, Brs3, Btc, Btg1, Btn2a2, Bub3, C1d, C1qb, C1qbp, C1ql3, C1qtnf1, C1ra, C1s1, C8a, Ca12, Cabyr, Cacna1c, Cacng1, Cacng7, Cacng8, Calhm1,
CALML5, Caln1, Calu, Camk4, Camkmt, Capn1, Capn13, Capn9, Capns2, Capza1, Capza2, Card6, Carmil2, Carns1, Casp1, Casq2, Catsper3, Catsper4, Catspere1, Catsperg2, Catsperh, Cav2, Cc2d2a, Ccbe1, Ccdc137,
Ccdc141, Ccdc142, Ccdc17, Ccdc180, Ccdc181, Ccdc196, Ccdc201, Ccdc27, Ccdc61, Ccdc78, Ccdc87, Cckar, Ccl20, Ccl27a, CCL4L2, Ccl8, Ccn2, Ccnf, Ccr2, Ccr3, Ccr5, Ccs, Cct2, Cct3, Cd101,
Cd109, Cd160, Cd200, Cd200r1, Cd209a, Cd209b, Cd27, Cd28, Cd300lf, Cd34, Cd38, Cd40lg, Cd46, Cd53, Cd5l, Cd63, Cd86, Cd93, Cdc14a, Cdc26, Cdc40, Cdc5l, Cdca7l, Cdh13, Cdh18,
Cdh19, Cdh20, Cdh26, Cdh5, Cdh9, Cdhr3, Cdhr4, Cdk10, Cdk2ap1, Cdkal1, Cdkn3, Cdon, CDY2A, Ceacam20, CEACAM21, Cel, Cela1, Celf2, Celf3, Celf4, Cenph, Cenpo, Cenpq, Cep70, Cerkl,
Cers1, Ces1g, CES2, CES3, Cfap206, Cfap276, Cfap44, Cfap65, Cfap68, Cfap95, Cfh, Cfp, Chaf1b, Chchd1, Chek2, Chfr, Chgb, Chia1, Chic1, Chrdl2, Chrm3, Chrm4, Chrnb4, Chrng, Chst4,
Churc1, CHURC1-FNTB, Cideb, Ciita, Cimap3, Cimip7, Cipc, Ciroz, Cirsr, Cish, Ckmt2, Cks1b, Clasp1, CLCA4, Clcc1, Clcn1, Cldn11, CLDN34, Cldn4, Clec10a, Clec12b, Clec14a, Clec2d, CLEC4C, Clec4d,
Clec4e, Clec4f, Clec5a, Clic1, Clic5, Clpp, Clptm1l, Clstn1, Cltrn, Clxn, Cma1, Cmc4, Cmklr2, CMTM2, Cnbd1, Cnfn, Cnga3, Cnih3, Cnot7, Cnpy3, Cntn4, Cntnap1, Col14a1, Col17a1, Col1a2,
Col23a1, Col4a5, Col6a2, Col6a3, Col8a1, Col9a1, Colec11, Colgalt2, Commd1, Commd10, Commd7, Copg1, Cops2, Cops3, Cops4, Copz1, Coq4, Coq6, Coq8a, Cort, Cox17, Cox5b, Cox7a1, Cp, Cpa1,
Cpa4, Cpne2, Cpox, Cpq, Cpsf4l, Cracd, Crbn, Creb3l3, Creb3l4, Creg1, Crisp3, Crk, Crlf2, Crtac1, Crtam, Cs, Csf2, Csn1s1, Csrnp3, Csrp1, Cst3, Csta1, Cstb, Cstf2t, Cstf3,
CTAG1B, CTAGE9, Ctbs, Ctla4, Ctnnd1, Ctsf, Ctsk, Cubn, Cul7, Cuta, Cwc22, Cwc25, Cwf19l1, Cxcl10, Cxcl13, Cxcl5, Cxcl9, Cxcr2, Cxcr3, Cxxc1, Cxxc5, Cyb561a3, Cyb5r1, Cyb5r2, Cybb,
Cyfip1, CYP21A2, CYP2A7, Cyp2e1, CYP2J2, Cyp2r1, Cyp2s1, CYP3A5, Cyp46a1, CYP4F2, CYP4F22, CYP4F8, Cystm1, D2hgdh, Dand5, Dapp1, Dbt, DCAF8L1, Dct, Dctpp1, Dcun1d1, Dcun1d4, Ddc, Ddit4l, Ddost,
Ddx18, Ddx24, Ddx3y, Ddx41, Ddx56, Decr1, Dedd2, Defa6, DEFB103B, DEFB105B, DEFB107A, DEFB115, DEFB128, DEFB131B, DEFB132, Dennd2d, Depdc1b, Depdc7, Derl2, Desi2, Dgka, Dgkb, Dgkd, Dgke, Dgkz,
Dhdds, DHRS4L2, Dhrs7, Dhx29, Dhx34, Dhx35, Diaph2, Dido1, Dio2, Dipk1c, Dis3l2, Disp1, Dkc1, Dkkl1, Dlc1, Dlgap5, Dmap1, Dmbt1, Dmxl1, Dmxl2, Dnaaf10, Dnaaf3, Dnaaf6, Dnah14, Dnah2,
DNAH7, Dnai7, Dnajb7, Dnajc22, Dnajc25, Dnajc6, Dnm1l, Dnmt3b, Dnpep, Dock7, Dock8, Dok3, Dpep2, Dpm3, Dpp3, Dpy30, Dr1, Drg2, Dsc3, Dscam, Dsg1a, Dsg4, Dspp, Dstyk, Dtd1,
Dtd2, Dthd1, Dtwd1, Dtx2, Duox2, Duoxa1, Duoxa2, Dvl3, Dync1h1, Dync1i1, DYNLT1, E2f3, E2f6, Ear3, Echdc1, Eda, Edaradd, Edc3, Eddm3b, Edn1, Eef1akmt2, Eef1akmt3, Efcab11, Efcab14, Efcab3,
Efhb, Efhc1, Efhc2, Efna2, Efnb3, Egfl6, Ehd3, Eid2b, Eif1ax, EIF2S3B, Eif3b, Eif3j1, Eif3k, Eif4a3, Eif4g3, Eipr1, Elac2, Ell3, Elp3, Emp1, Eng, Enkur, Eno1, Enthd1, Entpd8,
Entrep3, Epb41l2, Epb41l5, Epgn, Epha2, Epha3, Epn2, Eps8l1, Epx, Epyc, Ercc5, Erg28, Ermard, Esm1, Esr1, Ess2, Etfbkmt, Etfrf1, Etv3, Evc2, Evi5, Evx2, Exd2, Exph5, Eya1,
Ezr, F11r, F2rl3, F9, Fabp12, Fabp7, Fam135b, Fam161b, Fam167b, Fam170a, Fam177a, Fam181b, Fam20b, Fam217a, Fam219a, Fam227a, Fam227b, Fam229b, Fam237a, Fam3a, Fam89a, FAM90A19, FAM9B, Fastkd2, Fat2,
Fbf1, Fbn1, Fbxl13, Fbxl16, Fbxo16, Fbxo17, Fbxo34, Fbxo39, Fbxo48, Fbxw2, Fbxw20, FCGR1A, FCGR2C, Fcrla, Fech, Fer1l5, Ferd3l, Fgb, Fgf22, Fgfr1, Fhl5, Fign, Fiz1, Flacc1, Flad1,
Flg2, Flrt2, Fmo3, Fmo4, Fmod, Fn1, Fn3k, Fnbp4, Fndc9, Folr2, Foxd3, Foxq1, Foxred1, Fpr1, Fpr2, Fra10ac1, Fras1, Frem1, FRG2C, Frrs1l, Frs3, Fsbp, Fscb, Fscn3, Fshb,
Fstl4, Fth1, FTL, Fut8, Fxyd2, Fxyd3, Fyb1, Fzd6, G2e3, G6pc1, G6pc3, Gabarap, Gabra3, Gabrb3, Gabrg1, Gabrg2, Gabrp, Gal3st3, Galnt17, Galnt18, Galntl5, Galntl6, Gap43, Gapdh, Gapt,
Gar1, Garnl3, Gask1b, Gc, Gca, Gcc2, Gcg, Gcm2, Gdap1, Gdi2, Gdpd2, Gdpd3, Gfm2, Gfod1, Gfra4, Gimap1, Gimap5, Gimap8, Ginm1, Gins4, Gja1, Gja10, Gjb1, Gjb4, Gjd3,
Gkn1, Gkn2, Glipr1, Glipr1l1, Glmn, Glod5, Gltpd2, Glyat, Cycs, Gm527, Gml, Gmps, Gna13, Gng2, GOLGA8G, Golgb1, Golt1a, Gpank1, Gpatch2l, Gpc5, Gpc6, Gpihbp1, Gpm6b, Gpn1, Gpnmb,
Gpr141, Gpr15, Gpr171, Gpr174, Gpr176, Gpr183, Gpr22, Gpr33, Gpr68, Gpr87, Gprc5d, Gpx6, Grb7, Grem2, Gria3, Grm2, Grm3, Grm6, Grn, Grxcr1, Gsdma, Gsdmc, Gsk3a, Gsk3b, Gsta5,
Gstk1, Gstm1, Gstp1, Gstt2, Gstt4, Gtf2h4, Gtf3c3, Guca2a, Gucy2c, Gucy2f, Gsr, Gys2, Gzma, Gzmb, H1f1, H1f3, H2ab2, H2ac4, H2al3, H2bc13, H2bc15, H2bc4, H3Y2, H4C15, Hao1,
Hapln1, Hapln2, Has3, Haus5, Havcr1, HBA2, Hbq1a, Hcfc1, Hcn1, Hdac3, Hdac4, Hdac9, Hdgfl1, Hdhd3, Hdx, Heatr4, Heca, Hemgn, Henmt1, Heph, Hexb, Hid1, Hif1a, Hif1an, Hint1,
Hip1r, Hipk4, Hjurp, Hjv, Hmbox1, Hmbs, Hmcn1, Hmgb4, Hmgxb3, Hmox1, Homer1, Hoxb2, Hoxb4, Hoxc9, Hoxd1, Hoxd10, Hpgd, Hps1, Hrh4, Hrk, Hs3st1, Hs3st2, Hsbp1l1, Hscb, Hsd11b1,
Hsd17b10, Hsd17b4, Hsd3b1, Hsf5, Hspa8, Hspa9, Hspbp1, Hspe1, Htr1f, Htr2a, Hvcn1, Hyal4, Hycc2, Hyou1, Ice2, Icmt, Icosl, Idi2, Ifi211, Ifit1bl2, Ifit2, Ifit3, Ifitm10, Ifna7, Ifne,
Ifnl2, Ifrd2, Ift122, Ift172, Ift20, Ift25, Ift43, Ift56, Ift57, Igfbp6, IGFL4, Igflr1, Igsf11, Igsf23, Igsf6, Ikbkg, Ikzf3, Il11, Il11ra1, Il12rb1, Il12rb2, Il13, Il13ra2, Il16, Il18,
Il18rap, Il1a, Il1f10, Il1rl2, Il21, Il2rg, Il31ra, Il33, Il4, Il5, Il6, Immp2l, Inhca, Ino80b, INS, Insl5, Ints4, Ints5, Ints9, Ip6k2, Ipo9, Iqcf1, Iqcf5, Iqcn, Iqub,
Irgc, Irgq, Isca1, Isl1, Itga2b, Itga4, Itga7, Itgae, Itgax, Itgb7, Itgbl1, Itih5, Itk, Itpa, Iws1, Iyd, Izumo3, Jade1, Jakmip1, Jarid2, Jchain, Jrkl, Jtb, Jun, Katnbl1,
Kbtbd7, Kcnab3, Kcnip3, Kcnj10, Kcnj13, Kcnj9, Kcnk16, Kcnk3, Kcnn3, Kcnq1, Kcnrg, Kcnv2, Kctd14, Kdelr2, Kel, KHDC1L, KHDC3L, KIAA1143, Kif14, Kirrel1, Klf18, Klf2, Klf8, Klhdc2, Klhdc3,
Klhl6, Klhl7, Klk1, Klk11, Klrb1, Klrc1, Klrg1, Kng1, Kpna2, Krr1, Krt10, Krt23, Krt27, Krt32, Krt33a, Krt39, Krt72, Krt73, Krt76, Krt85, KRTAP10-11, KRTAP13-3, KRTAP4-3, KRTAP4-5, Krtcap2,
L3mbtl3, Lactb, Lad1, Lage3, Lalba, Lama4, Lancl2, Larp4, Larp7, Lax1, Lce1m, LCE7A, Leap2, Lefty1, Lgals3, Lgals4, Lhfpl5, Lhx3, Lhx8, Lif, Lim2, Lin9, Lipe, Lipt1, Litafd,
Lkaaear1, Llgl1, Lman1l, Lmnb1, Lmod1, Lnx1, LOC107987479, LOC112694756, LOC124905743, Loxl2, LPA, Lpcat2, Lpin3, Lpl, Lratd2, Lrfn2, Lrg1, Lrguk, Lrig1, Lrig3, Lrp8, Lrrc24, Lrrc31, Lrrc34, LRRC37A2,
Lrrc42, Lrrc4b, Lrrc61, Lrrc8e, Lrrc9, Lrrd1, Lrrn2, Lrrn4cl, Lrtm3, Lrwd1, Lsm5, Lsm7, Ltb4r2, Ltbp1, Luzp2, Ly6g6f, LY6S, Lyar, Lyg1, Lyl1, Lypd8, Lztfl1, M6pr, Mab21l1, Mab21l2,
Maf, Magea10, Mageb2, Mageb6-ps, MAGEC3, Maged2, Magel2, Maip1, Mak16, Malsu1, Man1a2, Man2a1, Manbal, Map3k19, Map3k20, Map3k7, Map4k1, Map4k5, Map9, Mapk1ip1l, Marchf1, Mars2, Masp2, Matcap2, Matr3,
Mb, Mbd3l1, Mbd4, Mbl2, Mblac2, Mbnl1, Lpcat4, Mboat4, Mc3r, Mchr1, Mcm8, Mcrip1, Mdfic2, Mdh1b, Mdm4, Mdn1, Mecom, Med21, Med22, Med29, Med6, Med7, Med8, Mef2c, Mepe,
Metap1, Mettl1, Mfap1a, Mff, Mfge8, Mgam, Mia3, Mid2, Mindy4, Miox, Mkln1, Mknk2, Mkrn2os, Mks1, Mlana, Mllt11, Mmgt1, Mmp12, Mmp14, Mmp19, Mmp24, Mmp7, Mmrn2, Mmut, Mnat1,
Mogat1, Mogat2, Morf4l2, Mosmo, Moxd1, Mpeg1, Mpo, Mpped2, Mpz, Mpzl2, Mreg, Mrgbp, Mrgprx1, Mroh2b, Mrpl35, Mrps14, Mrps16, Mrps27, Mrps30, Mrps34, Ms4a10, Ms4a12, Ms4a14, Ms4a15, MS4A4E,
MS4A6A, Ms4a7, Ms4a8a, Msantd3, Msantd5, Msr1, Msrb1, Mt4, Mtmr2, Mtrex, Muc13, Muc19, Muc4, Muc6, Mycbp2, Mycn, Myf6, Myg1, Myh10, Myh3, Myh8, Myl10, Mylip, Mylk, Myo5c,
Myot, Myoz3, Myrfl, Myt1, Myt1l, Naa15, Naa35, Naglu, Naif1, Nanos2, Nap1l3, Nars2, Nat8, Nbeal1, Ncan, Ncapd3, Ncaph, Ncf2, Nck2, Ndn, Ndufa12, Ndufa7, Ndufab1, Ndufaf8, Ndufb3,
Nebl, Nectin1, Nedd4, Nedd4l, Nedd9, Neil1, Nek8, Nelfcd, Nes, Neurod1, Neurod4, Nfatc2ip, Nfatc3, Nfib, Nfkb2, Nherf1, Nhlh2, Niban2, Nicn1, Nipal1, Nipsnap3a, Nkapl, Nkx2-2, Nkx2-6, Nkx3-1,
Nkx3-2, Nkx6-1, Nkx6-3, Nlrc4, Nlrc5, Nlrp1a, Nlrp3, Nlrp4e, Nlrp5, Nlrp6, Nlrp9b, Nmd3, Nme4, Nme7, Nmu, Noc2l, Nol6, Nono, Noxa1, Npff, Nr1h3, Nr1h4, Nr2f2, Nr3c1, Tec,
Nrdc, Nrip2, Nrm, Nrsn1, Nrxn1, Nrxn3, Nsa2, Ntan1, Ntaq1, Ntm, Ntn5, Ntng2, Ntpcr, Ntrk2, Nts, Nubpl, Numb, Nup93, Nutf2, Nwd1, Nxnl1, Nxph2, Oas1b, Oas3, Obp2b,
Oc90, Odad2, Odam, Odf1, Odf2l, Odr4, Olfml3, Olig3, Olr1, Oma1, Oosp1, Opcml, Oprl1, Optc, Or10a2, Or10a3, Or10ad1, OR10AG1, Or10c1, Or10g3, Or10g6, Or10g9, OR10H2, Or10p1, Or10q1,
Or10v1, Or10x1, OR11A1, Or11h4, Or11h7, Or13c3, Or13d1, Or13g1, OR13H1, OR14A2, OR14C36, Or1d2, OR1F1, Or1j1, Or1j4, Or1n1, Or1q1, Or1s2, OR2A1, Or2a14, OR2A2, Or2a25, Or2a5, Or2ag2, OR2AJ1,
OR2AK2, OR2AP1, Or2d2, Or2h1, Or2i1, OR2J2, Or2k2, Or2l13, OR2L8, OR2T5, OR2T7, OR2T8, Or2w1, Or2y1, Or3a1, OR4A16, Or4a47, Or4b1, Or4c11, Or4c12, Or4c15, OR4C16, OR4C45, OR4C46, OR4C5,
OR4C6, Or4d10, Or4d11, Or4e1, Or4f15, Or4f17, Or4k15, Or4k2, Or4l1, Or4p4, Or4s2, OR4X2, Or51b6, OR51C1, Or51e1, Or51e2, Or51f1, Or51f2, Or51g1, Or51g2, Or51s1, OR51T1, OR51V1, Or52a5, Or52b2,
Or52b4, Or52e4, OR52E6, Or52h1, OR52I1, Or52n2, Or52n4, Or52r1, Or56a3, Or56a4, Or56b1, OR56B4, Or5a1, OR5A2, OR5AC2, Or5al1, Or5an1, Or5au1, Or5b12, Or5b3, Or5d14, Or5d16, Or5d18, Or5d3, OR5H15,
OR5J2, Or5k3, OR5K4, OR5L1, OR5M1, Or5m11, Or5m3, OR5P2, OR5P3, OR5T2, OR5T3, Or5v1, OR5W2, Or6a2, Or6c1, Or6c6, Or6c68, Or6c70, Or6c74, Or6c75, Or6x1, Or6y1, OR7A17, OR7D4, OR7G1,
OR7G2, OR7G3, Or8b12, Or8b3, Or8b8, Or8d1, Or8d2, Or8d4, OR8G3, OR8G5, OR8H3, Or8j3, Or8k1, Or8k3, Or9g4, OR9G9, Or9i1, Or9k2, Or9q1, Orc3, Orm2, Osbpl11, Otc, Otof, Otol1,
Otud5, Otud7a, Oxa1l, Oxgr1, Oxld1, Oxsm, P2rx7, P2ry10, P2ry12, Pabpc6, Pafah1b2, Pafah1b3, Pafah2, Pagr1a, Pak1ip1, Palb2, Palmd, Pank3, Pard3, Parm1, Parp10, Pasd1, Pate3, Pate4, Patj,
Pax5, Pax6, Pbx2, Pbxip1, Pcbd1, Pcbp2, PCDH11Y, Pcdh9, Pcdha2, Pcdha4, Pcdha6, Pcdhb13, Pcdhb2, Pcdhb3, Pcdhb4, Pcdhb5, Pcdhga1, Pcdhga11, Pcdhga12, Pcdhga4, Pcdhga8, Pck1, Pclaf, Pclo, Pcmtd2,
Pcp2, Pcsk1, Pcyt1b, Pdcd2l, Pdcd4, Pdcl, Pde6g, Pdgfc, Pdss2, Pdzd2, Pdzk1, Pear1, Peds1, Peli3, Pemt, Pex10, Pex11g, Pex26, Pfkfb2, Pgap1, Pggt1b, Pgk2, Pgls, Pglyrp3, Pglyrp4,
Phactr1, Phex, Phf1, Phf11, Phf20, Phf24, Phf8, Phlda1, Phox2a, Phyhd1, Phyhip, Phyhipl, Phykpl, Pi15, Pi4kb, Pias2, Pigb, Pigk, Pigr, Pink1, Pip5k1a, Pip5kl1, Pitrm1, Pkd1l3, Pkd2l2,
Pkmyt1, Pkn3, Pkp2, Pla2g4f, Plaat3, Plac1, Plac9, Plagl1, Pld5, Plekha1, Plekhg4, Pln, Plp2, Plppr2, Plxna2, Pm20d1, Pmch, Pmel, Pmp2, Pmvk, Pnkd, Pnliprp2, PNMA6F, Pnpla7, Pnpla8,
Poc5, Pogz, Polr1a, Polr1b, Polr2a, Polr2c, Polr2d, Polr2f, Pomgnt2, Popdc3, Postn, Potefam1, Pou1f1, Pou2f2, Pou5f1, Ppfia4, Ppil2, Ppil4, Ppm1k, Ppm1n, Ppp1cb, Ppp1r11, Ppp1r14a, Ppp1r14c, Ppp1r14d,
Ppp1r18, Ppp1r26, PPP1R2B, Ppp1r3a, Ppp2r2a, Ppp2r5a, Ppp3ca, Ppp3r1, Ppp3r2, Ppp4r3c1, Ppp5c, Ppt1, Pptc7, PRAMEF7, Prdx4, Prelid2, Prepl, Prickle3, Prkar1a, Prkcb, Pkd1, Prl, Prlr, Prm2, Prmt3,
Proc, Prok1, Prom2, Prpf4, Prps1l1, Prpsap2, Prr15, PRR23B, Prr5, Prrt1, Prss16, Prss2, Prss36, Prss55, Prss58, Psmb10, Psmb11, Psmd4, Psme4, Ptcd2, Ptcd3, Ptch2, Ptdss2, Ptgds, Ptges2,
Ptgs2, Pth2, Ptk6, Ptpn5, Ptprb, Ptprc, Ptprk, Ptprz1, Ptrhd1, Pwwp3b, PWWP4, Pxmp2, Pzp2, Rab13, Rab19, Rab29, Rab30, Rab3b, Rab3gap1, Rab6a, Rabepk, Rad21l, Rad23a, Rad52, Rad54b,
Radx, Raet1e, Rag2, Ralgapb, Ramac, Ramp3, Rap1gap2, Rap2b, Rapgef1, Rarres2, Rars2, Rasal1, Rasl11b, Rasl12, Rassf2, Rbbp6, Rbbp9, Rbis, Rbl2, Rbm11, Rbm12b1, Rbm19, Rbm45, Rbm47, Rbm5,
Rbmxl1, RBMY1D, Rbp3, Rcan1, Rcan2, Rcsd1, Rdh11, Rdh16, REG1B, Rell2, Rem2, Retnlb, RFPL4AL1, Rfpl4b, Rftn2, Rfx5, RGL4, Rgn, Rgs11, Rgs18, Rgs20, Rgs8, Rhag, Rhoh, Rims1,
Rims3, Rit2, Rlbp1, Rmc1, Rmi2, Rnase1, Rnase12, Rnase6, Rnase9, Rnd3, RNF103-CHMP3, RNF113A, Rnf121, Rnf123, Rnf125, Rnf19a, Rnf212b, Rnf228, Rnf24, Rnf25, Rnf5, Rnps1, Robo2, Robo4, Ropn1,
Rora, Rpe65, Rpl10l, Rpl13a, Rpl19, Rpl35, Rpl36al, Rpl3l, Rpl6, Rplp1, Rpp25, Rpp40, Rps17, Rps28, Rps5, Rptor, Rrad, Rraga, Rrm1, Rrp15, RSPH3, Rtf2, Rtl4, Rtl8c, Rtl9,
Rtn4, Rtn4rl2, Rtp3, Rttn, Rxfp1, S100a11, S100a5, S100a9, Sack1b, Samd12, Samd7, Saraf, Sarnp, Sbk3, Scaf1, Scamp4, Scart1, Scd1, Scg2, Scg5, SCGB2A1, Scn2b, Scn4b, Scn7a, Scrn2,
Scrn3, Scrt1, Scrt2, Scyl3, Sdad1, Sdc2, Sdhaf3, Sdr42e1, Sdr42e2, Sec22a, Sec22b, Sec61b, Sec62, Selenom, Sema3c, Sema5b, Sema6c, Senp2, Senp7, Septin12, Serinc2, SERPINA1, Serpina12, SERPINA3, Serpina7,
Serpina9, SERPINB1, Serpinb13, Serpinb2, SERPINB3, Serpinb5, Serpinb6a, Serpinb9, Serpind1, Serpine3, Serpinf1, Serpinf2, Sertm2, Sesn3, Setd6, Sez6, Sf3b3, Sf3b6, Sfrp4, Sfswap, SFTPA2, Sftpc, Sftpd, Sgo1, SGO2,
Sh2d1b1, Sh2d7, Sh3bgrl, Sh3kbp1, Sh3rf1, Sh3rf2, Sh3yl1, Shc1, Shfl, Shisa5, Shisa9, Shkbp1, Siah3, Siglec1, Sirpb1a, Sirt4, Skap1, Slamf9, Slc10a1, Slc10a6, Slc12a5, Slc13a2, Slc14a1, Slc16a13, Slc16a3,
Slc16a4, Slc19a1, Slc19a3, Slc22a13, SLC22A9, Slc25a14, Slc25a18, Slc25a37, Slc25a38, Slc25a5, SLC25A52, Slc26a1, Slc26a9, Slc27a2, Slc28a2, Slc28a3, Slc29a2, Slc2a2, Slc2a5, Slc2a7, Slc30a8, Slc35a4, Slc35f3, Slc35f5, Slc37a4,
Slc38a1, Slc38a4, Slc39a12, Slc39a14, Slc4a1, Slc4a7, Slc51a, Slc52a3, Slc5a7, Slc5a8, Slc5a9, SLC60A2, Slc6a20b, Slc6a4, Slc7a13, Slc7a4, Slc7a7, Slc7a8, Slc7a9, Slc8a1, Slc9a4, Slc9a9, SLCO1A2, Slco4c1, SLCO6A1,
SLFN12L, Slirp, Slit3, Slitrk1, Slitrk3, Slpi, Smim10l1, Smim14, Smim18, Smim20, Smim22, Smim23, Smim31, Smim40, Smim43, Smim45, Smpdl3b, Smyd3, Snapc1, Sncg, Snd1, Snorc, Snrpn, Sntn, Snx15,
Snx3, Soat2, Sorbs3, Sox10, Spa17, Spaca5, Spacdr, Spag16, Spam1, Spart, Spata21, SPATA31F1, Spata4, Spata45, Spata46, Spata6, Spata9, SPDYE21, Specc1, Spem2, SPIN2B, Spin4, Spink1, Spink6, SPINK9,
Spint4, Spmip10, Spmip9, Spock3, Spop, Sppl2b, Spred3, Spta1, Srfbp1, Sri, Srms, Srp54a, Srp9, Srsf6, Ssbp2, Ssbp3, Ssrp1, Sstr4, SSX4B, St6galnac1, Stam, Stard5, Steap4, Steep1, Stk26,
Stk36, Stk4, Stk40, Stn1, Stox2, Strit1, Strn4, Stt3a, Sulf1, Sult1e1, Sult2a1, Sult6b1, Supv3l1, Sv2a, Svep1, Svil, Svs3a, Swap70, Sycn, Sycp2, Sycp3, Syde1, Syf2, Syn2, Syne2,
Syt12, Syt4, Syt7, Sytl5, Szt2, Taar5, TAAR8, Tac4, Taco1, Tacr2, Tada3, Taf1b, Taf5, Taf7l, Tafa1, Tafa2, Tafazzin, Tagln3, Tamalin, Taok3, Tarbp2, Tarm1, TAS2R1, TAS2R10, TAS2R13,
TAS2R14, TAS2R16, TAS2R41, TAS2R7, Tasl, Tasor, Tatdn2, Tbc1d15, Tbc1d20, Tbcel, Tbl3, Tbx19, Tbxas1, Tceal6, Tceal8, Tceanc, Tcf20, Tcf7l2, Tcim, Tcn2, TCP10L, TCP11X1, Tcp11, Tdp1, Tecrl,
Teddm1a, Tef, Tepsin, Tesc, Tex13b, Tex28, Tex35, Tex36, Tex48, Tex54, Tex55, Tfcp2l1, Tfe3, Tfec, Tfpi2, Tgfb2, Tgfbr3l, TGIF2LY, Th, Thap2, Thbs2, Themis2, Thnsl1, Thoc2, Timeless,
Timm10, Tinag, Tinagl1, Tktl2, Tlcd1, Tlcd3b, Tlcd4, Tlr3, Tlr8, Tlx1, Tm4sf1, Tm4sf19, Tm7sf3, Tm9sf2, Tmc5, Tmed1, Tmed9, Tmem100, Tmem107, Tmem123, Tmem160, Tmem163, Tmem177, Tmem184c, Tmem190,
Tmem200c, Tmem217, Tmem225, Tmem263, Tmem275, Tmem33, Tmem38b, Tmem40, Tmem45a, Tmem47, Tmem50a, Tmem59, Tmem63b, Tmem72, Tmem88, Tmem95, Tmpo, Tmprss12, Tmprss4, Tmprss5, Tmt1a, Tmtc4, Tnf, Tnfaip1, TNFRSF10D,
Tnfrsf14, Tnfrsf17, Tnfrsf8, Tnfsf8, Tnks2, Tnn, Tnnt2, Tnr, Tns4, Tomm40l, Tor1b, Tox4, TPD52L3, Tpgs1, Tph2, Tpm1, Tpr, Tpsb2, Traf5, Traf7, Traip, Trak1, Trappc8, Trdn, Treml4,
Trex1, Trex2, Trhr, Trib2, Trib3, Trim16, Trim26, Trim31, Trim32, Trim43b, Trim44, Trim46, Trim5, TRIM6-TRIM34, Trim62, Triml2, Trit1, Trmo, Trmt6, Trmu, Trpc4, Trpc5, Trpm8, Trpv3, Trpv5,
Trpv6, Tsacc, Tsen2, Tsga10, Tsga13, Tshb, Tshz2, Tspan32, Tspan33, Tspan6, Tspo2, Tspoap1, Tspyl2, Tspyl5, Ttbk1, Ttc23, Ttc32, Ttc33, Ttc39c, Ttc8, Ttc9b, Ttr, Tubb4a, Tube1, Tvp23a,
Twnk, Txk, Txndc15, Txnl1, Tyr, U2af1l4, Uaca, Uba5, Ubap1, Ubash3b, Ube2e1, Ube2g1, Ube2j1, Ube2k, Ube2v2, Ubl4a, Ubl7, Ubqln1, Ubr3, Ubr4, Ubxn6, Ubxn8, Uchl3, Ucma, Ucp2,
Ufd1, UGT1A3, Ugt1a7c, Ugt2a3, Uhrf2, Unc45a, Uncx, Upb1, Upf3b, Upk1a, Upk3a, Upk3bl, Uprt, Uqcc2, Uqcrb, Urod, Ushbp1, Usp11, Usp14, Usp21, Usp48, Usp50, Usp9x, Utp6, Vamp2,
Vamp4, Vdac2, Virma, Vmo1, VN1R4, VN1R5, Vnn1, Vps13b, Vps26b, Vps37c, Blm, Vps8, Vsig2, Vstm5, Vwa1, Vwce, Wars1, Wasf1, Wdr1, Wdr12, Wdr13, Wdr17, Wdr20, Wdr25, Wdr37,
Wdr7, Wdr88, Wdtc1, Wee2, Wfdc12, Wfikkn2, Wnt10b, Wnt6, Wnt8b, Wt1, Xcl1, Xirp1, XNDC1N, Xpnpep1, Xrcc2, Xrcc6, Xylb, Ydjc, Yipf6, Ythdc2, Ywhae, Zbed6, Zbtb45, Zbtb49, Zbtb9,
ZC3H11C, Zc3h12d, Zc3h18, Zc3hc1, Zc4h2, Zcchc7, Zfp1, Zfp185, Zfp207, Zfp212, Zfp3, Zfp319, Zfp346, Zfp366, Zfp385a, Zfp385c, Zfp414, Zfp451, Zfp524, Zfp532, Zfp536, Zfp639, Zfp652, Zfp653, Zfp711,
Zfp770, Zfp775, Zfp92, Zfpm2, Zg16, ZG16B, Zhx2, Zkscan1, Zkscan4, ZNF233, ZNF274, ZNF34, ZNF420, ZNF429, ZNF44, ZNF444, ZNF446, ZNF558, ZNF561, ZNF724, ZNF763, ZNF77, ZNF780A, ZNF839, ZNF845,
ZNF892, Znhit2, Znrd2, Znrf1, Zpbp2, Zscan2, Zscan26, Zswim9
